# MP_ABNORMAL_TROCHANTER_MORPHOLOGY

Organism: Mus musculus
Source: MSigDB 2026.2.Mm, Mammalian Phenotype Ontology

any structural anomaly of the bony prominences near the upper extremity of the femur; there are two in human (greater and lesser trochanters) and three in many other mammalian species (greater, lesser and third); these normally serve as attachment points for hip and thigh muscles

Members (6):
Gsc Hoxc10 Mstn Stac3 Tgfb2 Tgfbr3

Exact source: MP:0004627
